Probenecid
Homo sapiens, Harmonizome dataset DrugBank Drug Targets

Link: http://www.drugbank.ca/drugs/DB01032
Set type: drug
Association: protein-drug associations by manual literature curation
Measurement: association by literature curation

Genes (24):
ABCC1, ABCC11, ABCC2, ABCC3, ABCC4, ABCC5, ABCC6, ALB, PANX1, SLC10A1, SLC16A1, SLC16A7, SLC22A1, SLC22A10, SLC22A11, SLC22A12, SLC22A2, SLC22A5, SLC22A6, SLC22A7, SLC22A8, SLC2A9, SLCO1A2, SLCO1C1
